RFX5 IMR90 HG19
Homo sapiens, ChEA3, ENCODE ChIP-seq library

Content: genes bound by the factor in one ENCODE ChIP-seq experiment

Putative targets (435):
AASS, ABAT, ABTB2, ACAT2, ACTR1B, ADGRB3, ADGRL4, ADORA2A, AGFG2, AIMP2, AKAP13, ALDH6A1, AMD1, ANGPTL7, ANKMY1, ANKRD9, ANXA6, AP1S2, APOC1, APOC1P1, APTX, ARL15, ARRDC3, ARVCF, ASB9,
ASF1B, ASXL1, ATOSA, ATP5MC1, ATP6V0A1, ATRX, B2M, BBIP1, BBS12, BDNF, BLOC1S3, BTBD6, BTN2A1, BTN2A2, BTN2A3P, BTN3A1, BTN3A2, BTN3A3, CA13, CA5B, CAPSL, CBX6, CCDC13, CCDC34, CCNB1,
CCND1, CCND2, CCNG2, CD72, CD74, CDCA2, CDK4, CDKN2D, CDNF, CEBPB, CEP120, CEP164, CETN4P, CFAP251, CHKA, CKAP2, CKS2, CNOT1, CNOT2, CNTN3, COMMD1, COMMD7, COMT, COQ10A, CPLANE2,
CRELD1, CRIP2, CSNK1D, CTU1, CYP46A1, DCAF5, DCP2, DDB2, DDIT4, DDX3X, DDX41, DDX60L, DENND4A, DHODH, DHTKD1, DHX34, DIP2A, DNAJB1, DNAJB11, DNAJC1, DNASE2, DOCK7, DOHH, DOLPP1, DPCD,
DSE, DUSP28, DUSP6, DYRK1B, DYRK2, E2F6, EBAG9, EID1, ELL, EMC2, EMC9, EML2, EML6, ENSA, ENTPD3-AS1, ESCO1, ETV4, EVI5L, FAM47E-STBD1, FAM81A, FAR1, FHAD1, FOXA1, GADD45G, GALNT12,
GART, GATAD2A, GBF1, GIPC1, GLA, GMNC, GMPPB, GNAI2, GOLGB1, GOLPH3L, GOT1, GPR150, GPR3, GRIK5, GSTCD, GTF2I, GTF2IRD2, GTF2IRD2B, GTPBP1, GZMK, H1-10, H1-10-AS1, H3C1, H4C1, HAS1,
HAUS2, HAUS5, HK2, HLA-DPB2, HLA-DQA1, HLA-DRB5, HLA-E, HLA-H, HLA-L, HMGCR, HMGN3, HNRNPH2, HNRNPUL2, HNRNPUL2-BSCL2, HOOK2, HSD17B12, HSF2, HSF4, HSPA14, HYDIN, IFI27, IFT57, IGF2R, IGSF8, INPP5J,
INTS12, INTS3, IP6K2, IQSEC1, ISCA1, ISCA2, JCHAIN, KANSL3, KCNAB2, KCNQ1OT1, KCTD9, KDM4A, KIAA1549, KLF9, KLRD1, KPNB1, LIN52, LINC00265, LONRF1, LOX, LRRC57, LRRC73, LRRFIP1, LRTOMT, LTBP4,
LUZP1, MAP3K14, MAP9, MAPRE3, MARCHF9, MARK3, MBNL2, MBOAT7, MEG3, MGST3, MIA, MIA-RAB4B, MIB2, MIR22, MIR22HG, MIR2392, MIR3153, MIR3175, MIR4442, MOSPD3, MPV17L2, MR1, MRPL23, MSX2, MT2A,
MTMR12, MTPAP, MVD, MXD1, MXD4, MXI1, MYBPC2, N4BP2, NABP1, NASP, NCKAP5L, NDUFB11, NDUFV3, NEK10, NEMP1, NHP2, NPC2, NPHP4, NPLOC4, NRARP, NUBPL, NUMA1, NUP42, NUP98, NXNL2,
NXPH4, OSTF1, OTUD5, PAIP2B, PCF11, PDCD4, PDCL, PDGFC, PDXP, PER2, PGAP2, PHKA1, PHOSPHO2, PHYHIP, PICALM, PIK3IP1, PIK3R3, PJA2, PKM, PLCXD1, PMS2, PNKP, PNRC1, PNRC2, POLD2,
POLL, POMT1, POU3F2, PPP1R12B, PPP2R5D, PRDM10, PRDM10-DT, PRDM4, PRR11, PRXL2A, PSMB8, PSMD3, PTMS, PTPN4, RAB39B, RAB40B, RAB40C, RAB4B, RAB4B-EGLN2, RAB6A, RALA, RAP2A, RAPGEF2, RBM10, RBM23,
RBM42, RCL1, RECK, RFWD3, RFX5, RHEB, RHOD, RHOQ, RIBC1, RMND5A, RNF103-CHMP3, RNF169, RNF187, ROCK1, RPS12, RPS6KA5, RSAD1, RSPH1, RTN4RL1, RUMY4, RUVBL1, S100PBP, SBF2, SBK2, SCARF1,
SCO1, SDF2L1, SENP2, SEPTIN7P2, SERPINB6, SERPINE1, SESN3, SFRP1, SHC3, SHMT1, SHOC2, SINHCAF, SKA2, SLC25A38, SLC27A1, SLC2A12, SLC30A1, SLC30A5, SLC35D3, SLFN12, SMARCD2, SMC1A, SNAI3-AS1, SNAR-F, SNORD1A,
SNORD1B, SNRNP40, SNRPA, SNX22, SON, SOX12, SOX4, SPG11, SPTBN2, SRF, SRSF3, SS18L2, SSBP1, SSTR3, SUOX, SYDE1, TAFAZZIN, TAOK2, TBCCD1, TEAD3, TEKT1, TFCP2, TFPI, THADA, TMBIM1,
TMEM231, TNFAIP8, TOB1, TOB2, TOMM40, TOP1, TOP2B, TOR2A, TP53INP1, TPP1, TPP2, TRAF1, TRAM1, TRAPPC6A, TSEN34, TSPAN15, TSPO, TSPYL1, TSPYL2, TSPYL4, TSPYL5, TTC8, TTC9C, TUBA1A, TUBB3,
TULP3, TXNRD2, TYK2, UBALD2, UBAP1, UBB, UBC, UBTD2, USP6NL, VCP, VPS26C, VPS53, WDR81, WNT10B, XRCC1, YARS1, YPEL2, YWHAQ, YWHAZ, ZC3H7A, ZCCHC17, ZCCHC2, ZER1, ZFAND4, ZFAND6,
ZNF20, ZNF365, ZNF429, ZNF487, ZNF490, ZNF574, ZNF672, ZNF70, ZNF704, ZNF791
